EIF1B
Homo sapiens, Harmonizome dataset Hub Proteins Protein-Protein Interactions

eukaryotic translation initiation factor 1B.  (NCBI Entrez Gene Database, 10289)

Link: http://www.ncbi.nlm.nih.gov/gene/10289
Set type: hub protein
Association: protein-hub protein associations from aggregated protein-protein interaction data
Measurement: association by data aggregation

Genes (162):
AASDHPPT ACAT1 ACAT2 ACP1 ACTR2 ACTR3 AHCY AIMP2 AK2 ANXA2 APEX1 ARPC4 ATP5F1D ATP5PO CACYBP CALM1 CALM3 CALR CAPZA1 CBR1 CDC37 CDKN2A CKMT1A CMPK1 COPZ1
CSNK2B DDT DSTN ECHS1 ECI1 EEF1B2 EEF1D EEF1E1 EIF1AX EIF2S1 EIF2S3 EIF3A EIF3D EIF3E EIF3F EIF3G EIF3H EIF3I EIF3K EIF3L EIF3M EIF4H ELOC ERH ETFA
EWSR1 F8 FABP5 FAU FSCN1 FTSJ1 FUS G3BP2 GAPDH GDI2 GLRX3 GOT2 HMGB2 HMGB3 HPRT1 HYPK KCTD12 LARP1 MAPRE1 MIF MRPL43 MTDH MXRA5 MYL12A MYL6
NAA50 NUDC NUDCD2 NUDT21 OAT OTUB1 PAICS PARD3 PCBP1 PCMT1 PCNA PDCD5 PDLIM1 PFDN2 PFDN4 PGRMC1 PIN1 PINX1 PLS3 POLR2H PPP2R1A PRMT1 PSMA2 PSMA3 PSMA6
PSMA7 PSMB3 PSMB7 PSMD13 PSMD6 PSME3 RAB7A RANBP1 RBBP4 REXO2 RHEB RHOB RPA3 RPL18A RPL22 RPL26 RPL29 RPL3 RPL31 RPL32 RPL35 RPL36 RPS10 RPS11 RPS14
RPS16 RPS19 RPS26 RPS28 RPS29 RPS3A RPS9 RUVBL1 SAR1A SEC11A SEPHS1 SET SHMT2 SOD2 SRP14 SSR4 STRAP TAGLN2 TALDO1 TBCA TKT TP53BP1 TPM3 TPT1 TSN
TSR1 TXN UBAC1 UBE2D1 UBE2I UBE2L3 UBE2V2 UCHL1 UCHL5 VAMP3 VEPH1 YARS1
